Gene list: SRGAP3-AS4
Species: Homo sapiens
Database: Enrichr library lncHUB lncRNA Co-Expression
Set type: genes whose expression correlates most with the named gene across public RNA-seq samples
Resource: https://amp.pharm.mssm.edu/lnchub/

Genes (100):
ABHD1, ABHD14A, AGBL5, ANKRD13C-DT, ARIH2OS, ATP5IF1, ATPAF1, BBLN, C10orf143, C19orf53, C1orf122, C6orf52, CATSPERH, CCDC159, CCDC24, CETN2, CIMIP6, CITED4, CRIP2, CTXN1, CUTA, DALRD3, DNAAF8, DNAJB13, DNAJC30,
DNAJC4, DPCD, DPM3, DRC10, EMX2, ERICH2, ETFBKMT, EYA2, FAM181A, FMC1, IFT22, IFT43, INO80B-WBP1, KCNK15, KIF9, KLHDC9, KLHL14, LEKR1, LRTOMT, LTC4S, MDH1B, MORN2, NAA38, NDUFA3, NDUFA7,
NDUFAF3, NDUFS8, NOXA1, NPRL2, NXNL2, OCEL1, OSCP1, OST4, P4HTM, PGLS, PHYHD1, PIERCE1, PIERCE2, POLR2I, POLR2J, PRRT3, PSENEN, PTPMT1, PTRHD1, RFXANK, RIBC1, RNF208, SLC25A38, SOX17, SPA17,
SPACA9, SPAG8, SRGAP3, TADA3, TMA7, TMEM179B, TMEM205, TMEM223, TREX1, TRIR, TRPT1, WBP1, WDR83, WDR83OS, WDR93, WFDC2, ZBED11, ZFPL1, ZMYND12, ZNF414, ZNF467, ZNF580, ZNF837, ZNHIT2, ZSCAN1
